Organism: Escherichia coli K-12
Source: Gene Ontology annotations
Aspect: biological process
Evidence codes: IMP mutant phenotype

Genes annotated directly (4):
- rdcA (regulator of diguanylate cyclase RdcA): acts upstream of or within, IMP PMID:31022167
- rdcB (regulator of diguanylate cyclase RdcB): acts upstream of or within, IMP PMID:31022167
- dgcE (diguanylate cyclase DgcE): acts upstream of or within, IMP PMID:18765794
- ymdB (2'-O-acetyl-ADP-ribose deacetylase, regulator of RNase III activity): acts upstream of or within, IMP PMID:24267348

Further genes annotated to more specific terms (6):
cnu, dgcM, dgcZ, glgS, H-NS, ybjN

GO term: regulation of single-species biofilm formation on inanimate substrate
Any process that modulates the frequency, rate or extent of single-species biofilm formation on inanimate substrate.
Identifier: GO:1900231
Parent terms: is a regulation of single-species biofilm formation
Regulates: regulates single-species biofilm formation on inanimate substrate
Child terms with annotated genes: negative regulation of single-species biofilm formation on inanimate substrate (4); positive regulation of single-species biofilm formation on inanimate substrate (2)
